# negative regulation of branching involved in lung morphogenesis

Organism: Homo sapiens
Source: Gene Ontology annotations
Aspect: biological process
Evidence codes: IDA direct assay

Any process that decreases the rate, frequency, or extent of the process in which a highly ordered sequence of patterning events generates the branched structures of the lung, consisting of reiterated combinations of bud outgrowth, elongation, and dichotomous subdivision of terminal units.

Genes annotated directly (1):
- TNF (tumor necrosis factor): involved in, IDA PMID:17350185

Identifier: GO:0061048
Parent terms: is a negative regulation of multicellular organismal process; is a regulation of branching involved in lung morphogenesis; is a negative regulation of morphogenesis of an epithelium
Regulates: negatively regulates epithelial tube branching involved in lung morphogenesis
